microtubule cytoskeleton
Candida dubliniensis CD36, Gene Ontology annotations

The part of the cytoskeleton (the internal framework of a cell) composed of microtubules and associated proteins.

Identifier: GO:0015630
Parent terms: is a cytoskeleton
Child terms with annotated genes: microtubule organizing center (33); spindle (36); microtubule (12); microtubule associated complex (4); cortical microtubule cytoskeleton (2); post-anaphase microtubule array (1)
Aspect: cellular component
Evidence codes: IEA electronic annotation

Genes annotated directly (1):
- CD36_10560 (microtubule-binding protein): located in, IEA

Further genes annotated to more specific terms (61):
ASK1 BMH1 BUB1 BUB2 CD36_02090 CD36_12670 CD36_16295 CD36_29310 CD36_32280 CD36_34770 CD36_35180 CD36_46550 CD36_60210 CD36_72430 CD36_87040 CD36_87640 CDC14 CDC15 CDC24 CDC28 CDC48 CDC5 CDC55 CKA1 CLB2
CLB4 CMD1 CST20 DAD1 DAD2 DAD3 DAD4 DAM1 DBF2 DUO1 DYN1 HRR25 IPL1 IQG1 KAR3 KIN3 KIP2 MAD2 MOB1 MYO1 NUF2 RPN8 SEC2 SEC4 SEC8
SMT3 SOG2 SPC19 SPC34 SPC98 TEM1 TUB1 TUB2 TUB4 VPS22 YPT31
